ZNF560 (zinc finger protein 560)
Homo sapiens, ChEA3 tissue library, liver

Content: genes co-expressed with the factor in samples of this tissue

Co-expressed genes (300):
COL6A3, POPDC1, MICAL2, COL6A1, KCNK2, MMP14, CLMP, CDH13, FN1, PALLD, TPM2, LPAR1, STC2, CTHRC1, ALDH1L2, SCARF2, EDIL3, COL6A2, MMP2, COL4A2, NAV1, TNC, PIANP, FMN2, DDR2,
JCAD, MAP4, CLIP3, SYT11, CNTNAP1, PCDHGA12, WNT5B, UCHL1, TMEM200A, GPR176, LTBP1, SV2A, RAI14, PCDHGA11, PAPPA, SPRED3, P4HA3, SMAD3, PEA15, FOXD1, TRAM2, POPDC3, ITGA2, CHN1, LTBP2,
CALU, DIRAS1, SGIP1, MAP1A, DZIP1, EFEMP2, TPM4, CORO2B, LUZP1, PXDN, SIX1, PARVA, ZNF229, CKAP4, FAP, FZD7, SEPTIN11, MXRA7, CLIC4, COL16A1, HRH1, COL4A1, GJA3, LAYN, KIRREL1,
COL5A2, RAB23, ITGA11, MTCL3, COL1A1, APCDD1L, PDLIM4, FRMD6, RP11-178C3.8, TWSG1, TWIST2, NACAD, ADAMTS14, ACAN, SMIM43, ZEB1, GPSM1, ANXA5, ACTN1, EMILIN1, RGMB, PYGB, CD44, FOXL1, SH3PXD2B,
CD276, NALF1, TAGLN, CAMK1G, MEIS3, IGFBP5, LOXL2, TMEM237, FLNC, CBARP, C11orf87, PPM1AP1, PRDM8, IKBIP, RTN4, LRP1, TBX2, XYLT1, LOXL1, MFGE8, SYDE1, ATP8B2, TMEM35A, MYL9, C8orf48,
PCDHGB7, RAB11FIP5, SRPX2, SGCB, ZNF469, TIMP2, SOCS5, NUDT11, GALNT5, WLS, PRSS12, FZD6, INA, LARP6, GNB1, RPSAP52, GJC1, CACNG7, ADAM19, EPHB2, NTM, FSTL1, TRHDE, ITGB1, ARMC9,
AFAP1, GNA12, F2R, SERPINH1, ADAMTS7, LAMC1, GREM1, GFPT2, UBTD1, GAS6, TSHZ3, TGFBI, MRC2, COL12A1, PALM2AKAP2, LGALS1, PRRX1, RHOQ, PPP1R18, MEX3B, SHANK1, ARMCX2, FKBP10, CDKN1A, LRP11,
C14orf132, DKK3, NLGN2, CEND1, POLR3D, AK5, FAM219A, DNAJC18, SGTB, DBN1, S1PR3, BDKRB1, ANO4, SHOX2, TMTC1, LRRC17, CHRM2, CPT1C, ICAM5, FGF5, MYH9, SIX4, SYN2, ADAM9, TMEM158,
KIAA0408, P3H3, RPL7AP28, MARCHF4, SMG6, DGKI, F2RL2, LAMB1, ABL1, RAI1, OR2AG2, FAM131B, BDKRB2, TRPC1, SYNC, ADAM12, CSPG4, LLGL1, HOXB5, IGFBP6, AL022397.1, PNMA8A, PANX1, FKBP9, YKT6,
RP11-598D12.4, ACTG2, TMEFF1, FAM171A2, GARS1, DNAI3, GDF5, MAP1B, CCDC136, HYCC1, EHD2, NES, GPX8, TGFB1I1, STC1, VIM, SCARA3, TRBV5-8, ARHGEF17, ARL10, PAMR1, UBE2Z, GLT8D2, HAS2, GLIS1,
FGF2, FMN1, SPRED1, FAM168B, PDE5A, RP11-404P21.8, PLPPR4, DCTN1, KITLG, GPR107, GLI2, AC008522.1, SH3RF3, DNAJB5, SZRD1, ADGRB2, SHC3, CD109, TPBG, UACA, SLC9A5, SNPH, USP22, CHPF2, ABCC1,
HDLBP, FHOD1, EVA1B, GYG1, TUBA1A, PCDH18, GPR161, TENM4, MLLT11, SSH1, AP2B1, ANO10, CYBRD1, SPOCD1, ECE1, RP11-579D7.8, ATP6V0CP3, CAVIN4, MDGA1, NT5E, TRPA1, LRP12, ADAM17, SH3GL1, ADAMTS12
